# seborrheic keratosis

Organism: Homo sapiens
Source: Alliance of Genome Resources disease annotations
Evidence codes: IAGP association of genotype and phenotype; IEP expression pattern

Benign eccrine poromas that present as multiple oval, brown-to-black plaques, located mostly on the chest and back. The age of onset is usually in the fourth or fifth decade.

Associated genes (2):
- ANXA1 (annexin A1): marker, IEP PMID:8919037
- PIK3CA (phosphatidylinositol-4,5-bisphosphate 3-kinase catalytic subunit alpha): implicated, IAGP

Identifier: DOID:6498
Synonyms: keratosis seborrheica; seborrheic keratoses
Parent terms: is a keratosis; is a acanthoma; is a skin benign neoplasm
